L-valine transmembrane import into vacuole
Schizosaccharomyces pombe, Gene Ontology annotations

The directed movement of L-valine into the vacuole across the vacuolar membrane.

Identifier: GO:0110101
Parent terms: is a neutral amino acid transmembrane import into vacuole; is a L-valine transmembrane transport
Aspect: biological process
Evidence codes: IMP mutant phenotype

Genes annotated directly (1):
- vba2 (vacuolar amino acid uptake transporter): involved in, IMP PMID:20944394
